# UAUACAA

Organism: Homo sapiens
Source: miEAA, miRBase Seed family mature

microRNAs (4):
hsa-let-7b-3p, hsa-let-7a-3p, hsa-let-7f-1-3p, hsa-miR-98-3p
